Organism: Caenorhabditis elegans
Source: WormBase anatomy annotations

Genes expressed here (1):
- pnc-1 (nicotinamidase): WBPaper00035288

Structure: Z1.pappaapa
Dorsal uterus; cell of pedigree Z1.pappaapa.
Identifier: WBbt:0004101
Parent terms: is a gon herm dut; is a uv2
